integrin alphav-beta8 complex
Bos taurus, Gene Ontology annotations

An integrin complex that comprises one alphav subunit and one beta8 subunit.

Identifier: GO:0034686
Synonyms: alphav-beta8 integrin complex
Parent terms: is a integrin complex
Aspect: cellular component
Evidence codes: IBA biological aspect of ancestor; IEA electronic annotation; ISS sequence or structural similarity

Genes annotated directly (2):
- ITGB8 (integrin subunit beta 8): part of, IEA
- ITGAV (integrin subunit alpha V): part of, IBA; ISS
